Organism: Homo sapiens
Source: ChEA3 tissue library, ovary
Content: genes co-expressed with the factor in samples of this tissue

Co-expressed genes (300):
CENPC, CNOT6L, ATAD2B, HELZ, VPS13B, CCDC171, XRN1, LRBA, PDS5B, MYCBP2, ZNF292, PHIP, SPEF2, SENP7, OR2M5, RNF133, RP11-707M1.1, ANKRD36, SMG1, ARFGEF1, TTC21B, RALGAPA1, MTND1P15, HIVEP1, AKAP9,
OR5H14, FMO6P, ZNF717, ANP32D, KIF27, SMG1P3, TRPC7, PAPOLG, F8, ATM, FAM74A4, GDAP2, LRGUK, C12orf56, LYST, OR1J4, ZNF148, ZNF493, SPAG17, TEC, OTOA, BLTP1, IGSF10, C2CD5, SBNO1,
ZC3H14, OR8U3, FRYL, ANKRD36C, PARG, CHD6, SLITRK6, VPS50, VPS13C, ITSN2, THADA, DHX57, OR1N1, ZNG1B, RP11-166N6.3, ULK4P2, ERCC6, DNAH7, SMG1P1, KRTAP26-1, CATSPERE, KCNA10, DZIP3, AKAP11, BIRC6,
RP11-213G2.3, AL356053.1, MROH3P, ZMYM2, LTN1, STPG2, ZNF107, ARAP2, AK9, ZFP3, LIPJ, MED23, ASB15, RGPD6, MAP3K19, GTF2I, ZBTB41, TAF1, SMG1P2, AC009237.10, AC027612.3, VPS13A, VPS8, DNAH14, ZNG1E,
IMPG2, HTR1E, OR2L13, SPATA19, WEE2, MRPS10P1, RP11-439M15.1, KMT2E, FRS2, LRRIQ1, RETNLB, CFAP61, OR1Q1, RANBP3L, FCRL4, GPX5, CEP295, RP11-313I2.10, OFD1P17, RP11-360D2.1, CIMIP6, RP11-632K20.2, OR7E37P, ZNF658B, GHRHR,
VWA8, MYEF2, OR2L3, GOLGB1, TRIM43B, GJA10, RGS22, DCUN1D1, ZNF285CP, HERC1, CLEC2A, C1orf94, NF1P7, CNTRL, DNAH6, OR56B4, TPTE2P1, PGLYRP3, UMOD, SLC9B1, RP11-313I2.7, HNRNPA3P13, UBE2U, KIR2DP1, HNRNPCL3,
KIR2DL2, OR56A5, SHPRH, DOP1A, HFM1, OR7E145P, TRIM49B, OR2L5, OR6N2, RP11-114H24.2, OR6Y1, KIR3DL3, BMS1P3, BMS1P1, CATSPERT, ZNF728, NXF4, TMEM67, MEP1B, OR2L2, TAS2R50, C1orf105, CFAP47, ABCA5, CCDC175,
FRG2EP, WASHC2C, CMA1, CLEC12A, KIR3DL2, OR4K15, RICTOR, OR10D4P, POM121L2, OR14I1, CHIA, ANAPC1, LRRC53, KIR2DL3, ZNF840P, OR4N3P, TRIP11, SPATA22, CD200R1, RP11-166N6.1, KIR2DL4, AC108938.3, EPHA6, POTEB, OR5H2,
OR2M4, CH17-262O2.2, SEMG2, RP11-744H18.1, GOT1L1, QSER1, BTG4, OR9A4, HYDIN, AC125634.1, ENAM, CLASP2, LCE6A, SYCP2, USP17L2, MTND5P8, ZBBX, WDR64, PRAMEF15, CCDC196, OR2T27, PZP2P, OR51M1, DEFB108B, TRIM51CP,
CTD-2132H18.5, ZMYM6, SPAG11A, DEFB116, OR9G3P, CR1L, PRAMEF20, NXF5, OR6M2P, ZNF705CP, OR5AR1, SLC9C1, PRAMEF22, TCP11X2, CFAP141, SLC22A24, SLCO6A1, PRAMEF25, DEFB108E, OR4K8P, GOLGA6D, UNC5D, ZNF679, RP11-119D9.4, BPIFB6,
RP11-163O19.16, GRXCR2, SLC6A5, RP11-216M21.8, RP11-56P9.11, TDRD3, OR51K1P, TECTB, SMG1P5, LALBA, OR6K2, CLEC9A, ADAD1, OR2L6P, OR1L8, OR2M2, PDE4DIP, GAGE12E, MTND5P3, ZNF733P, CABS1, PLCH1, OCM2, IGKV5-2, ZNG1C,
SPATA31A3, DEFB119, TRIM49C, OR56B1, RP11-707M1.9, TPTE, SPDYE7P, IL36B, RP11-157L3.9, SMG1P6, OR10H4, CEP97, OR4K2, OR4G2P, OR2T1, CTD-3187F8.12, TRIM64C, OR6B1, GPR179, TCP11X1, ENTHD1, NXPE1, FAM177B, CXorf51B, LRRC72

Transcription factor: ARID2 (AT-rich interaction domain 2)
